decreased rate of movement
Drosophila melanogaster, FlyBase phenotype annotations (phenotypic class, or the anatomical structure affected)

A phenotype consisting of an decrease in any kind of rate (e.g. speed, frequency) of `multicellular organismal movement` (GO:0050879) compared to wild-type.

Identifier: FBcv:0000390
Synonyms: hypoactive; reduced rate of movement
Parent terms: is a phenotype
Aspect: phenotypic class

Genes whose perturbation gives this phenotype (92):
- AcCoAS (Acetyl Coenzyme A synthase): AcCoAS<f03474> (conditional) PMID:19951294
- Ace (Acetylcholine esterase): Ace<j40> (male, recessive) PMID:6790339
- Actn (alpha actinin): Actn<8> (larval stage) PMID:11227797
- AkhR (Adipokinetic hormone receptor): AkhR<1> (adult stage, recessive, nutrition conditional) PMID:27612383
- alpha-Spec (alpha Spectrin): α-Spec<rg41> (recessive) PMID:11404407
- amon (amontillado): amon<unspecified> (larval stage) PMID:12586710
- Amph (Amphiphysin): Amph<26> (larval stage) PMID:11748137; Amph<3B1> PMID:11733051; Amph<2J6> PMID:11733051; 4 more
- Atpalpha (Na pump alpha subunit): Atpα<hs.PS> (heat sensitive) PMID:11691629; Atpα<D369N.hs> (heat sensitive) PMID:11691629; Atpα<2206> PMID:11691629
- beta-Spec (beta Spectrin): β-Spec<em6> (recessive) PMID:11404407; β-Spec<em21> (recessive) PMID:11404407
- biz (bizarre): biz<SB8> PMID:11401203
- cac (cacophony): cac<TS2> (heat sensitive) PMID:12242229
- Cadps (Calcium-dependent secretion activator): Cadps<BJ> (recessive) PMID:11516399; Cadps<BD> (recessive) PMID:11516399
- Cam (Calmodulin): Cam<352> (larval stage) PMID:14668380; Cam<n339> (larval stage) PMID:14668380
- CCHa1 (CCHamide-1): CCHa1<SK8> (adult stage) PMID:30246807
- cert (ceramide transfer protein): cert<S149L> (adult stage) PMID:36976648; cert<WT.cGa> (adult stage) PMID:36976648
- CG13531 (uncharacterized protein): Spg11<CRISPR> (adult stage) PMID:40550407
- CG2017 (uncharacterized protein): Gtpbp2<0758-G4> (adult stage) PMID:38118446
- daw (dawdle): daw<4> (larval stage) PMID:17119022; daw<Δ2> (larval stage) PMID:17119022; daw<3> (larval stage) PMID:17119022
- DCX-EMAP (Doublecortin-domain-containing echinoderm-microtubule-associated protein): DCX-EMAP<f02655> (recessive) PMID:20975667
- dnc (dunce): Pde4<dnc-1> (adult stage) PMID:39333212
- Dop1R1 (Dopamine 1-like receptor 1): Dop1R1<f02676> (adult stage) PMID:27001827; Dop1R1<PL00420> (chemical conditional) PMID:20376353
- dpr9 (defective proboscis extension response 9): dpr9<c06869> (conditional) PMID:19951294
- drd (drop dead): drd<2> PMID:17246331
- EndoA (Endophilin A): EndoA<EP927> (larval stage, recessive)
- fh (frataxin): fh<GAAs> (adult stage, progressive) PMID:38750879
- for (foraging): for<s> (semidominant) PMID:8506349; for<s> (third instar larval stage) PMID:30303018
- FoxP (Forkhead box P): FoxP<5-SZ-3955> (adult stage) PMID:33321059
- fru (fruitless): fru<w9> (dominant, male) PMID:11514448
- Galphas (G protein alpha subunit s): Gαs<B19> (larval stage, recessive) PMID:11454767
- hig (hikaru genki): hig<P1> PMID:8461133
- Hip14 (Huntingtin-interacting protein 14): Hip14<ex11> (first instar larval stage, maternal effect) PMID:18032660
- hpo (hippo): hpo<KS240> (adult stage) PMID:31751555
- hypoC (hypoactive C): hypoC<1> (recessive); hypoC<1> PMID:17248760; hypoC<1>
- hypoE (hypoactive E): hypoE<1>; hypoE<1> PMID:6770227
- iav (inactive): iav<K1> (recessive); iav<hypoB-3> PMID:17248753; iav<hypoB-1> PMID:17248753; 4 more
- Ih (I[[h]] channel): Ih<1> (adult stage) PMID:22574167
- Klp64D (Kinesin-like protein at 64D): Klp64D<k5> (recessive) PMID:10545496; Klp64D<k33> (recessive) PMID:10545496; Klp64D<k1> (recessive) PMID:10545496
- l(1)16Fl (lethal (1) 16Fl): l(1)16Fl<3014> PMID:2116353
- l(1)adl2 (lethal (1) adult): l(1)adl2<1> PMID:17246331
- l(3)neo38 (lethal (3) neo38): l(3)neo38<CRISPR> PMID:33171098
- lap (like-AP180): lap<1> (recessive) PMID:9883738
- Lk (Leucokinin): Lk<GAL4::VP16> (adult stage, dominant) PMID:30457986
- Lkr (Leucokinin receptor): Lkr<GAL4::VP16> (adult stage, dominant) PMID:30457986
- LKRSDH (Lysine ketoglutarate reductase/saccharopine dehydrogenase): Lkrsdh<MB01942> (adult stage) PMID:38637528
- Lztr1 (Leucine zipper like transcription regulator 1): Lztr1<MB12128> (adult stage, male limited) PMID:32339168
- Mes2 (Mesoderm-expressed 2): Mes2<KG02901> (first instar larval stage) PMID:17029287
- Mgat1 (Mannosyl (alpha-1,3-)-glycoprotein beta-1,2-N-acetylglucosaminyltransferase): Mgat1<1> (adult stage, recessive) PMID:16522637
- mge (maggie): mge<B10> (larval stage, recessive) PMID:10978288
- mir-1 (mir-1 stem loop): mir-1<KO> (larval stage, recessive) PMID:16166373
- mir-2b-1 (mir-2b-1 stem loop): mir-2b-1<KO> (embryonic stage) PMID:38869942
- mir-92b (mir-92b stem loop): mir-92b<Δ> (larval stage) PMID:22899845
- mir-969 (mir-969 stem loop): mir-969<KO> (adult stage) PMID:32397794
- morgue (modifier of rpr and grim, ubiquitously expressed): morgue<126> (adult stage) PMID:21302253; morgue<457> (adult stage) PMID:21302253
- nab (nab): nab<G26> (larval stage) PMID:12508226; nab<e310> (larval stage) PMID:12508226
- ncm (nucampholin): ncm<SH0931> (first instar larval stage) PMID:15998720
- nej (nejire): nej<S342> (recessive) PMID:10774723; nej<EP1179> (recessive) PMID:10774723; nej<TA57> (recessive) PMID:10774723; 1 more
- nSyb (neuronal Synaptobrevin): nSyb<F33> (recessive) PMID:9482790; nSyb<I4> (recessive) PMID:9482790; nSyb<ΔF33B> (recessive) PMID:9482790; 1 more
- Octalpha2R (alpha2-adrenergic-like octopamine receptor): Octα2R<f03483> (adult stage) PMID:35411674
- Orco (Odorant receptor co-receptor): Orco<1> (conditional) PMID:19951294
- park (parkin): park<Δ21> PMID:15073152
- Prosalpha2 (Proteasome alpha2 subunit): Prosα2<SuDTS> (larval stage, recessive) PMID:16648584
- Prosbeta6 (Proteasome beta6 subunit): Prosβ6<rv10e> (larval stage, recessive) PMID:9872961
- pygo (pygopus): pygo<F773W> (adult stage) PMID:38892188
- Scox (Synthesis of cytochrome c oxidase): Scox<SH1783> (second instar larval stage) PMID:20388558
- Sdc (Syndecan): Sdc<BG02774> (adult stage, male limited) PMID:20585652
- SERCA (Sarco/endoplasmic reticulum Ca(2+)-ATPase): SERCA<Kum170> (larval stage, recessive) PMID:15520268
- sesB (stress-sensitive B): sesB<9Ed-4> PMID:10511565; sesB<1> PMID:10511565
- shakA (shaking A): shakA<2> (heat sensitive) PMID:1776945; shakA<2>
- sina (seven in absentia): sina<1>
- Sirt1 (Sirtuin 1): Sirt1<NP1145> (conditional) PMID:19951294; Sirt1<2A-7-11> (conditional) PMID:19951294
- slgA (sluggish A): slgA<1> (recessive) PMID:8096642
- speck (speck): speck<lo> (adult stage, recessive) PMID:32955431
- Spn27A (Serpin 27A): Spn27A<e02539> (conditional) PMID:19951294
- stck (steamer duck): stck<unspecified> (larval stage, recessive) PMID:12736206
- stmA (stambha A): stmA<1> PMID:11910128; stmA<p1> PMID:11910128
- su(f) (suppressor of forked): su(f)<4> (male, recessive) PMID:4204880
- syd (sunday driver): syd<Z> (recessive) PMID:11106729
- Taz (Tafazzin): Taz<889> (adult stage) PMID:37996701
- Tdc1 (Tyrosine decarboxylase 1): Tdc1<f03311> (conditional) PMID:19951294
- tor (torso): tor<13D> (dominant) PMID:1716553
- Trap1 (Trap1): Trap1<Δ4> (adult stage, semidominant, conditional) PMID:34769067
- Trissin (trissin): Trissin<attP> (adult stage) PMID:38430699
- TrissinR (Trissin receptor): TrissinR<attP> (adult stage) PMID:38430699
- tty (tweety): tty<MI12269> (adult stage) PMID:37870193
- twf (twinfilin): twf<EP3701> PMID:11724820
- tx (taxi): tx<e01478> (third instar larval stage) PMID:21215259
- Urm1 (Ubiquitin-related modifier 1): Urm1<n123> PMID:26715182
- VAChT (Vesicular acetylcholine transporter): VAChT<2> (larval stage, recessive) PMID:10640324
- vkg (viking): vkg<k13802> PMID:8725239; vkg<k16721> PMID:8725239
- Vrp1 (Verprolin 1): Vrp1<EY02177> (conditional) PMID:19951294
- WASp (WASp): WASp<1> (recessive) PMID:11149916; WASp<2> (recessive) PMID:11149916; WASp<3> (recessive) PMID:11149916
- Xbp1 (X box binding protein-1): Xbp1<k13803> (first instar larval stage, recessive) PMID:17206451
